Organism: Homo sapiens
Source: LncTarD

Positively regulated targets (3):
- CCL20 (C-C motif chemokine ligand 20): Lung cancer, cancer progression(+); PMID 31545478
- CCR6 (C-C motif chemokine receptor 6): Lung cancer, cancer progression(+); PMID 31545478
- EPHB2 (EPH receptor B2): Lung cancer, cancer progression(+); PMID 31545478

Regulator (lncRNA or gene): u50535
